Organism: Homo sapiens
Source: Comparative Toxicogenomics Database

Marker or mechanism genes (124):
- ADCY7 (adenylate cyclase 7): PMID 18206229
- AGRN (agrin): PMID 17330099
- ANXA2 (annexin A2): PMID 17330099
- ANXA4 (annexin A4): PMID 17330099
- ANXA5 (annexin A5): PMID 17330099
- ANXA6 (annexin A6): PMID 17330099
- ASMTL (acetylserotonin O-methyltransferase like): PMID 17330099
- ASXL2 (ASXL transcriptional regulator 2): PMID 27798625
- ATP1B1 (ATPase Na+/K+ transporting subunit beta 1): PMID 17330099
- BAALC (BAALC binder of MAP3K1 and KLF4): PMID 19822134
- BACH2 (BACH transcriptional regulator 2): PMID 21441929
- BCL2 (BCL2 apoptosis regulator): PMID 23906301
- CAPG (capping actin protein, gelsolin like): PMID 18206229
- CAPN2 (calpain 2): PMID 17330099
- CASP7 (caspase 7): PMID 17330099
- CBFB (core-binding factor subunit beta): PMID 18206229, 27798625
- CCND2 (cyclin D2): PMID 27798625
- CD33 (CD33 molecule): PMID 12921496
- CD44 (CD44 molecule (IN blood group)): PMID 23098472
- CD9 (CD9 molecule): PMID 17330099
- CDK6 (cyclin dependent kinase 6): PMID 18206229
- CEBPA (CCAAT enhancer binding protein alpha): PMID 18987666, 19822134, 30420649
- CEBPD (CCAAT enhancer binding protein delta): PMID 17234736
- CHIC2 (cysteine rich hydrophobic domain 2): OMIM 601626
- CHMP5 (charged multivesicular body protein 5): PMID 17708794
- CNR2 (cannabinoid receptor 2): PMID 15039279
- CSF1R (colony stimulating factor 1 receptor): PMID 1390197
- CSF2 (colony stimulating factor 2): PMID 21441929
- CST3 (cystatin C): PMID 17330099
- CTNNA1 (catenin alpha 1): PMID 17330099
- CTSH (cathepsin H): PMID 17330099
- CTSZ (cathepsin Z): PMID 17330099
- DAPK1 (death associated protein kinase 1): PMID 19874806
- DHX15 (DEAH-box helicase 15): PMID 27798625, 29163777
- DLEU2 (deleted in lymphocytic leukemia 2): PMID 21441929
- DNMT3A (DNA methyltransferase 3 alpha): PMID 27335278
- EHD3 (EH domain containing 3): PMID 17330099
- EHMT2 (euchromatic histone lysine methyltransferase 2): PMID 24532712
- EIF4EBP1 (eukaryotic translation initiation factor 4E binding protein 1): PMID 19458359
- ENAH (ENAH actin regulator): PMID 26237430
- ENO2 (enolase 2): PMID 17330099
- EPHX1 (epoxide hydrolase 1): PMID 29605894
- ERG (ETS transcription factor ERG): PMID 19822134
- ETV6 (ETS variant transcription factor 6): OMIM 601626
- FAS (Fas cell surface death receptor): PMID 7579353
- FHL2 (four and a half LIM domains 2): PMID 17330099
- FLT3 (fms related receptor tyrosine kinase 3): PMID 17050201, 17184839, 19822134, 21441929, 21482694
- FOXO1 (forkhead box O1): PMID 17330099
- FXYD6 (FXYD domain containing ion transport regulator 6): PMID 17330099
- GAS2L1 (growth arrest specific 2 like 1): PMID 17330099
- GATA2 (GATA binding protein 2): PMID 21892158, 21892162
- GFI1 (growth factor independent 1 transcriptional repressor): PMID 17330099
- GTF2I (general transcription factor IIi): PMID 18206229
- H1-0 (H1.0 linker histone): PMID 17330099
- H1-2 (H1.2 linker histone, cluster member): PMID 17330099
- HGF (hepatocyte growth factor): PMID 22683780
- HOXA9 (homeobox A9): PMID 22541086
- HSPB1 (heat shock protein family B (small) member 1): PMID 17330099
- ID2 (inhibitor of DNA binding 2): PMID 17330099
- IDH1 (isocitrate dehydrogenase (NADP(+)) 1): PMID 25324972, 27992414
- IDH2 (isocitrate dehydrogenase (NADP(+)) 2): PMID 25324972, 27992414
- IFI30 (IFI30 lysosomal thiol reductase): PMID 17330099
- IL4R (interleukin 4 receptor): PMID 11918534
- INPP4B (inositol polyphosphate-4-phosphatase type II B): PMID 29415082
- JAK2 (Janus kinase 2): PMID 16247455
- KIT (KIT proto-oncogene, receptor tyrosine kinase): OMIM 601626
- KMT2A (lysine methyltransferase 2A): PMID 10339604, 26237430
- KMT2C (lysine methyltransferase 2C): PMID 24794707
- KRAS (KRas proto-oncogene, GTPase): OMIM 601626
- LPAR1 (lysophosphatidic acid receptor 1): PMID 17330099
- LPP (LIM domain containing preferred translocation partner in lipoma): OMIM 601626
- LYL1 (LYL1 basic helix-loop-helix family member): PMID 16094422
- MALAT1 (metastasis associated lung adenocarcinoma transcript 1): PMID 29119387
- MECOM (MDS1 and EVI1 complex locus): PMID 30472098
- MET (MET proto-oncogene, receptor tyrosine kinase): PMID 22683780
- MLLT10 (MLLT10 histone lysine methyltransferase DOT1L cofactor): OMIM 601626
- MN1 (MN1 proto-oncogene, transcriptional regulator): PMID 19822134
- MX1 (MX dynamin like GTPase 1): PMID 17330099
- MYC (MYC proto-oncogene, bHLH transcription factor): PMID 25956709
- MYH11 (myosin heavy chain 11): PMID 18206229, 27798625
- NF1 (neurofibromin 1): PMID 21441929, 25822087
- NPM1 (nucleophosmin 1): PMID 19822134, 21441929, 23877794, 27992414, 30420649
- NRAS (NRAS proto-oncogene, GTPase): PMID 27992414
- NTRK3 (neurotrophic receptor tyrosine kinase 3): PMID 29119387
- NUP214 (nucleoporin 214): OMIM 601626
- NUP98 (nucleoporin 98 and 96 precursor): PMID 21441929
- PDE4B (phosphodiesterase 4B): PMID 17330099
- PICALM (phosphatidylinositol binding clathrin assembly protein): OMIM 601626
- PIM2 (Pim-2 proto-oncogene, serine/threonine kinase): PMID 19458359
- POU4F1 (POU class 4 homeobox 1): PMID 18206229
- PSIP1 (PC4 and SRSF1 interacting protein 1): PMID 17330099
- PTPN11 (protein tyrosine phosphatase non-receptor type 11): PMID 27992414
- PXDN (peroxidasin): PMID 17330099
- RAC2 (Rac family small GTPase 2): PMID 35331739
- RAC3 (Rac family small GTPase 3): PMID 35331739
- RASGRP1 (RAS guanyl releasing protein 1): PMID 21441929
- RGS2 (regulator of G protein signaling 2): PMID 17330099
- RUNX1 (RUNX family transcription factor 1): PMID 18206229, 27798625, 30420649
- RUNX1T1 (RUNX1 partner transcriptional co-repressor 1): PMID 18206229, 27798625
- RUNX3 (RUNX family transcription factor 3): PMID 18206229
- S100A10 (S100 calcium binding protein A10): PMID 17330099
- S100A8 (S100 calcium binding protein A8): PMID 21971985
- SEPTIN9 (septin 9): PMID 10339604
- SGK1 (serum/glucocorticoid regulated kinase 1): PMID 17330099
- SH3GL1 (SH3 domain containing GRB2 like 1, endophilin A2): OMIM 601626
- SLC6A6 (solute carrier family 6 member 6): PMID 40369079
- SPARC (secreted protein acidic and cysteine rich): PMID 18206229
- SPI1 (Spi-1 proto-oncogene): PMID 26237430
- SPRY4 (sprouty RTK signaling antagonist 4): PMID 25822087
- STAT3 (signal transducer and activator of transcription 3): PMID 19796711
- SVIL (supervillin): PMID 17330099
- SYNGR1 (synaptogyrin 1): PMID 17330099
- TCEA2 (transcription elongation factor A2): PMID 17330099
- TERT (telomerase reverse transcriptase): OMIM 601626
- TNFSF8 (TNF superfamily member 8): PMID 10512160, 11918534, 9058727
- TP53 (tumor protein p53): PMID 25822087
- TRH (thyrotropin releasing hormone): PMID 18206229
- TRIO (trio Rho guanine nucleotide exchange factor): PMID 18206229
- TSC2 (TSC complex subunit 2): PMID 19250671
- TUBB2A (tubulin beta 2A class IIa): PMID 17330099
- VOPP1 (VOPP1 WW domain binding protein): PMID 18206229
- VSIG4 (V-set and immunoglobulin domain containing 4): PMID 18206229
- WT1 (WT1 transcription factor): PMID 19822134, 27992414
- ZBTB7A (zinc finger and BTB domain containing 7A): PMID 27798625

Therapeutic target genes (5):
- AQP9 (aquaporin 9): PMID 16968895
- CSF3 (colony stimulating factor 3): PMID 7528855
- NECTIN2 (nectin cell adhesion molecule 2): PMID 29855615
- PVR (PVR cell adhesion molecule): PMID 29855615
- TNFSF10 (TNF superfamily member 10): PMID 12780785

Disease: Leukemia, Myeloid, Acute
Identifier: MESH:D015470
